glutathione peroxidase activity
Homo sapiens, miEAA, miRPathDB GO Molecular function mature

microRNAs (1):
- hsa-miR-4674
